Salvelinus namaycush: curated Gene Ontology annotations
Source: UniProt-GOA
Evidence codes: ISS sequence or structural similarity

basal plasma membrane (cellular component, GO:0009925)
- Q71AW4 (Cytochrome P450 1A): located in, ISS (part of hepatocyte; part of liver perisinusoidal space)

cytoplasm (cellular component, GO:0005737)
- Q71AW4: located in, ISS (part of hepatocyte; part of cholangiocyte)

heterochromatin (cellular component, GO:0000792)
- Q71AW4: located in, ISS (part of hepatocyte)

microvillus membrane (cellular component, GO:0031528)
- Q71AW4: located in, ISS (part of bile canaliculus)

nuclear membrane (cellular component, GO:0031965)
- Q71AW4: located in, ISS (part of hepatocyte)

perinuclear region of cytoplasm (cellular component, GO:0048471)
- Q71AW4: located in, ISS (part of hepatocyte)

rough endoplasmic reticulum (cellular component, GO:0005791)
- Q71AW4: located in, ISS (part of hepatocyte)

smooth endoplasmic reticulum (cellular component, GO:0005790)
- Q71AW4: located in, ISS (part of hepatocyte)
